# GOMF_NUCLEIC_ACID_CONFORMATION_ISOMERASE_ACTIVITY

Organism: Mus musculus
Source: MSigDB 2026.2.Mm, GO molecular function

nucleic acid conformation isomerase activity

Members (141):
Anxa1, Aqr, Ascc3, Blm, Brip1, Chd1, Chd1l, Chd8, Chtf18, Chtf8, D1Pas1, Ddx1, Ddx10, Ddx11, Ddx17, Ddx18, Ddx19a, Ddx19b, Ddx20, Ddx21, Ddx23, Ddx24, Ddx25, Ddx27, Ddx28,
Ddx31, Ddx39a, Ddx39b, Ddx3x, Ddx3y, Ddx4, Ddx41, Ddx42, Ddx43, Ddx46, Ddx47, Ddx49, Ddx5, Ddx50, Ddx51, Ddx52, Ddx54, Ddx55, Ddx56, Ddx59, Ddx6, Dhx15, Dhx16, Dhx29, Dhx30,
Dhx32, Dhx33, Dhx34, Dhx35, Dhx36, Dhx38, Dhx40, Dhx57, Dhx58, Dhx8, Dhx9, Dna2, Dqx1, Dscc1, Eif4a1, Eif4a2, Eif4a3, Eif4a3l1, Eif4a3l2, Ercc2, Ercc3, Ercc6l, Fancm, Fbh1, Fmr1,
Fxr1, G3bp1, Helb, Helq, Helz, Helz2, Hfm1, Hnrnpa1, Ifih1, Ighmbp2, Mcm2, Mcm3, Mcm4, Mcm5, Mcm6, Mcm7, Mcm8, Mcm9, Mov10, Mov10l1, Mre11a, Mtrex, Nav2, Pif1, Polq,
Rad50, Rad51, Rad54l, Rad54l2, Recql, Recql4, Recql5, Rfc2, Rfc3, Rfc4, Rfc5, Rigi, Rtel1, Ruvbl1, Ruvbl2, Setx, Skic2, Smarca1, Smarcal1, Snrnp200, Spo11, Supv3l1, Tdrd12, Tdrd9, Top1,
Top1mt, Top2a, Top2b, Top3a, Top3b, Trp53, Twnk, Upf1, Wrn, Wrnip1, Xrcc5, Xrcc6, Ythdc2, Zgrf1, Znfx1, Zranb3

Exact source: GO:0120545
